Human adenovirus 23 gp 19K protein (gene: E3)
Homo sapiens, Enrichr library Virus-Host PPI P-HIPSTer 2020

Set type: human proteins that interact, or are predicted to interact, with a virus or viral protein
Resource: http://phipster.org/

Genes (46):
CTNNB1 ULBP1 MICA ARRB2 SRC NCR3LG1 RB1 HLA-B HLA-DPA1 TAPBP TAPBPL CD1C HLA-DQA2 HLA-H RBL1 HLA-A KIR3DS1 FN1 HLA-DRB3 HLA-DMA HLA-DRB1 GRB2 HLA-DRA LILRB2 ITGA4
BRCA1 STAT3 LILRB1 HLA-G STAT1 B2M ULBP2 HLA-E CD8A HLA-DOA RAET1L HLA-F VCAM1 HLA-C HLA-DOB HLA-DQB2 RAET1G HFE MICB BAG3 AZGP1
